Organism: Homo sapiens
Source: CellMarker 2.0
Tissue: Peripheral blood
Condition: normal

Marker genes (1):
- GATA4 (GATA binding protein 4): experiment (PMID 32556644)

Cell type: Gastric progenitor cell, Peripheral blood
Papers: Retinoic acid receptor γ activation promotes differentiation of human induced pluripotent stem cells into esophageal epithelium. Journal of gastroenterology 2020 (PMID 32556644)
